Organism: Homo sapiens
Source: miEAA, GO Annotations indirect mature

microRNAs (29):
hsa-miR-1226-3p, hsa-miR-1257, hsa-miR-126-5p, hsa-miR-1283, hsa-miR-185-5p, hsa-miR-187-5p, hsa-miR-193b-3p, hsa-miR-3152-3p, hsa-miR-3161, hsa-miR-3179, hsa-miR-3606-3p, hsa-miR-3646, hsa-miR-4424, hsa-miR-4477a, hsa-miR-4694-5p, hsa-miR-4738-3p, hsa-miR-4762-3p, hsa-miR-4790-3p, hsa-miR-513a-3p, hsa-miR-513c-3p, hsa-miR-580-3p, hsa-miR-609, hsa-miR-653-5p, hsa-miR-6864-5p, hsa-miR-7151-5p,
hsa-miR-7515, hsa-miR-885-5p, hsa-miR-93-3p, hsa-miR-99a-5p

microRNA set: glutamate dehydrogenase [NAD(P)+] activity (GO:0004353)
